Gene set: abnormality of the stomach
Species: Homo sapiens
Database: Harmonizome dataset HPO Gene-Disease Associations
Description: An abnormality of the stomach. (Human Phenotype Ontology, HP_0002577)
Link: http://compbio.charite.de/hpoweb/showterm?id=HP:0002577
Set type: phenotype
Association: gene-phenotype associations by mapping disease genes to disease phenotypes
Measurement: association by data aggregation

Genes (202):
EHMT1, RFC2, HDAC8, CR2, NCF4, POLG2, BAZ1B, NEXMIF, ICOS, PMS2, LAMA3, NRAS, SH2B1, DHCR7, FOXP1, SLCO1B3, PIK3CA, FIG4, GTF2I, MECP2, MEN1, ORC4, WFS1, BRAF, CDKN1B,
PEX10, TBL2, PEX16, NCF2, FBXL4, DCC, TERT, SKI, SERPINH1, CISD2, FLCN, CDKN1A, COL18A1, MED12, PORCN, SLCO2A1, MLH3, MSH6, HDAC4, SALL1, CDKN2C, TECPR2, MUTYH, POLG, CYBB,
PEX19, PEX5, SDHB, BUB1B, OTC, AMER1, LBR, CDK4, AKT1, PEX12, CDKN2D, NAA10, RAD21, PDGFRL, TSPYL1, PEX11B, ATP7A, FERMT1, CCBE1, FGFR2, SUFU, NPHS1, MCC, FOXG1, MAPK1,
CEP57, HPGD, NIPBL, JUP, POT1, TCF4, TYMP, LRBA, BMPR1A, CD81, CDKN2B, CDKN2A, DDOST, MCEE, PTCH2, ABCC2, FAT4, PDGFRA, CTNNB1, CRKL, MALT1, SLC2A10, BAX, CDH1, SHANK3,
CYBA, DHODH, BIRC3, ARNT2, WNK1, CAVIN1, PYCR1, TNFRSF13C, MLH1, KANSL1, ITGB4, CBLIF, CHST14, MS4A1, ELN, CLIP2, TNFSF12, RAD54B, LAMC2, AXIN2, PMS1, PEX13, GATA3, PTCH1, STS,
STK11, MC1R, BUB1, LAMB3, DSP, IRF1, NCF1, ATRX, PIGN, SLC19A2, KIT, PEX1, KLF6, SLC6A3, PRKCD, KRAS, PTPRJ, CHMP1A, SEC23A, TFAP2A, TREX1, HNF1B, CHEK2, PEX6, CDC6,
BUB3, SMAD4, LRRFIP2, CDKL5, SMC1A, APC, SDHD, ORC1, TP53, SDHA, FGFR3, MID1, ELP1, GABRD, CD19, KCNAB2, MTM1, TNXB, ERBB2, PIEZO2, FLNA, TGFBR2, PLEC, ABCD4, DDC,
BCR, CASP10, PTPN12, TNFRSF13B, NALCN, PEX26, ITGA6, SDHC, MSH2, HRAS, SMC3, PEX3, LTBP4, ASXL1, SLCO1B1, AIRE, EPCAM, NRXN1, NFKB2, EP300, TBX3, LIMK1, SLC35A2, GTF2IRD1, PEX2,
PEX14, PRDM16
